Organism: Homo sapiens
Source: Harmonizome dataset Pathway Commons Protein-Protein Interactions
Set type: interacting protein
Association: protein-protein associations from low-throughput or high-throughput protein-protein interaction data
Measurement: association by data aggregation

Genes (5):
TLR4, LY96, LY86, CD14, UBC

Gene set: CD180
CD180 molecule. CD180 is a cell surface molecule consisting of extracellular leucine-rich repeats (LRR) and a short cytoplasmic tail. The extracellular LRR is associated with a molecule called MD-1 and form the cell surface receptor complex, RP105/MD-1. It belongs to the family of pathogen receptors, Toll-like receptors (TLR). RP105/MD1, by working in concert with TLR4, controls B cell recognition and signaling of lipopolysaccharide (LPS), a membrane constituent of Gram-negative bacteria. [provided by RefSeq, Jul 2008] (NCBI Entrez Gene Database, 4064)
Link: http://www.ncbi.nlm.nih.gov/gene/4064
